# MTERF4 (mitochondrial transcription termination factor 4)

Organism: Homo sapiens
Source: ChEA3 tissue library, muscle
Content: genes co-expressed with the factor in samples of this tissue

Co-expressed genes (300):
ASB8, CNBP, RBFOX1, ADHFE1, ART3, MYOT, ATP1A2, RCOR3, PFKFB1, MYOZ1, TAPT1, ACAT1, CLIC5, RPUSD4, EPM2A, RPL3L, LRRC2, PLCD4, TRIM54, DCAF6, SLC36A2, LMOD3, ANKRD39, CUTC, MBP,
AMPD1, FEM1A, SESN1, SDHC, SNRNP35, RORC, ANKRD23, SGCG, C1orf21, VDAC3, PTPN3, UBE2G1, PYGM, MAOB, C22orf39, UBE2D4, PKIA, MTUS1, CLCN1, JPH1, ASB15, TMOD4, GHR, THRB, ADSS1,
COQ8A, ALDH5A1, PPP3CB, PCBD2, KBTBD12, COQ7, NIPSNAP2, RNF146, LRRC39, NIPSNAP3B, PRKCQ, PPM1B, EZH1, SATB1, CIPC, UTP11, HADHB, EIF4E3, ACADL, PLA2G4C, TRIM7, CEP85, TRDN, MYOZ3, DTNA,
HSDL2, DGLUCY, ALDH1L1, CUL4A, HJV, CASQ1, PGM1, YIPF7, CAMK2G, CAP2, P2RY2, CPEB3, DNAJB6, ETFDH, GPD1L, TOB1, SLC25A12, SIRT5, PHKG1, GKAP1, SMCO1, CACNA1S, PFKM, ANK1, WWP1,
FXR1, DAPK2, PHKB, HADH, UQCC1, ANAPC16, TMEM38A, RPP14, CLCN4, AKTIP, ECHDC2, NMNAT3, PRKN, COPS5, COQ10A, TSPAN7, KCNA7, FXN, FBXO3, TIMM21, PHKA1, NRDC, KPNA3, CD38, ACADM,
KAT2B, AKAP1, PPP6C, FSD2, COQ6, RNF157, TMLHE, DCAF8, UBE2D1, DIS3L, LMOD2, CKMT2, UBAC1, DUSP28, TXLNB, ACSS2, TARS3, CPT1B, MTMR10, BCL2, PHYH, FUNDC2, OGDH, RAF1, NDUFS1,
OSBPL1A, MYOM2, TBX15, SEMA6C, PTGR2, CACNA2D3, UBE2QL1, STAU2, HHATL, C10orf71, FKBP3, LIAS, DUSP29, CASTOR3P, IL17D, VAPB, TM6SF1, PDHX, DCUN1D2, SLN, SAMM50, FBXL17, PNPLA4, CAB39, ENO3,
BHLHE41, MAPT, SLC25A4, BOLL, ACYP2, TCEA3, EEF1A2, ANKRD46, PEBP4, MYPN, STAC3, ANKRD40, CRY2, ADCY2, LDAF1, LSMEM1, FYCO1, SUOX, CAMK2A, CYTH1, PADI2, USP2, EIF2B3, ASB2, SETD3,
COA8, NDUFA9, APOBEC2, SCN4A, NDRG2, POLB, PRKAR2A, FAM220A, TMEM233, HIF1AN, NDUFA10, ENSA, C2orf68, ST6GALNAC2, CAMK2B, STAT5B, LYRM7, TMEM143, GOT2, BKGD, OSBPL11, FBP2, NRG4, POPDC3, FAN1,
CNNM4, KCNS3, LGALSL, KCNJ11, CNKSR1, AVIL, CHCHD3, LDHD, IMPA2, CMBL, FBXO40, CFL2, SDHB, MYLK2, DBNDD2, ASB14, DTWD2, GPR157, TCAP, IDH2, SUCLA2, FHL1, TNNI2, KLHDC1, WI2-1896O14.1,
PARVB, FAF1, IDI2, NDUFAF6, SCN1B, MRPS25, KCNT1, TNNT1, PDLIM3, PPTC7, NEU3, HSF2, MSS51, KPNA4, COBL, SYPL2, IPO13, N4BP2L1, DEPTOR, NOS1, NDUFB9, DUSP3, EEPD1, COX10, KLHL33,
UQCRC2, MYBPC1, GIMAP4, ASB11, PPP2R3A, SLC2A4, LRRC20, GIMAP7, TBC1D4, PPP1R1A, SLC29A2, MLXIPL, GIMAP8, TSPYL1, GFM1, MROH8, VSIG10, TCAIM, NTPCR, ASB4, DDX59, TMEM273, COQ9, PLIN5, SLC47A1
